# primary autosomal recessive microcephaly 11

Organism: Drosophila melanogaster
Source: Alliance of Genome Resources disease annotations
Evidence codes: IEA electronic annotation

A primary autosomal recessive microcephaly that has material basis in homozygous or compound heterozygous mutation in the PHC1 gene on chromosome 12p13.

Associated genes (2):
- ph-d (polyhomeotic distal): implicated via orthology, IEA based on PHC1 (Hsa)
- ph-p (polyhomeotic proximal): implicated via orthology, IEA based on PHC1 (Hsa)

Identifier: DOID:0070287
Synonyms: MCPH11; PHC1-RELATED CONDITION
Parent terms: is a autosomal recessive primary microcephaly
